# B Acute Lymphoblastic Leukemia with t(9;22)(q34.1;q11.2); BCR-ABL1

Organism: Homo sapiens
Source: Enrichr library DisGeNET
Set type: genes associated with a disease
Resource: https://www.disgenet.org

Genes (9):
- ABL1 (ABL proto-oncogene 1, non-receptor tyrosine kinase)
- BCR (BCR activator of RhoGEF and GTPase)
- CDKN2B-AS1 (CDKN2B and CDKN2A antisense cis and trans regulatory RNA 1)
- CNTNAP1 (contactin associated protein 1)
- EVPL (envoplakin)
- LEF1 (lymphoid enhancer binding factor 1)
- MTTP (microsomal triglyceride transfer protein)
- PTEN (phosphatase and tensin homolog)
- TRBV20OR9-2 (T cell receptor beta variable 20/OR9-2 (non-functional))
